Organism: Bos taurus
Source: Gene Ontology annotations
Aspect: biological process
Evidence codes: IEA electronic annotation; ISS sequence or structural similarity

Genes annotated directly (1):
- BMP4 (bone morphogenetic protein 4): involved in, IEA; ISS

GO term: negative regulation of metanephric comma-shaped body morphogenesis
Any process that stops, prevents, or reduces the frequency, rate or extent of metanephric comma-shaped body morphogenesis.
Identifier: GO:2000007
Parent terms: is a negative regulation of developmental process; is a regulation of metanephric comma-shaped body morphogenesis
Regulates: negatively regulates metanephric comma-shaped body morphogenesis
